Transcription factor: NPAS3 (neuronal PAS domain protein 3)
Species: Homo sapiens
Database: TFLink, small- and large-scale evidence

Targets (1):
- VGF (VGF nerve growth factor inducible)
